GO term: glutamate metabolic process
Species: Gallus gallus
Database: Gene Ontology annotations
Description: The chemical reactions and pathways involving glutamate, the anion of 2-aminopentanedioic acid.
Identifier: GO:0006536
Synonyms: glutamate metabolism; glutamic acid metabolic process; glutamic acid metabolism
Parent terms: is a amino acid metabolic process; is a dicarboxylic acid metabolic process
Child terms with annotated genes: L-glutamate catabolic process (2); GABA shunt (4); L-glutamate biosynthetic process (2)
Aspect: biological process
Evidence codes: IDA direct assay; IEA electronic annotation; ISS sequence or structural similarity

Genes annotated directly (5):
- BLOC1S6 (biogenesis of lysosomal organelles complex 1 subunit 6): involved in, IEA
- GOT2 (glutamic-oxaloacetic transaminase 2): involved in, IDA PMID:8665890
- GCLM (glutamate-cysteine ligase modifier subunit): involved in, IEA
- GOT1 (glutamic-oxaloacetic transaminase 1): involved in, ISS
- GCLC (glutamate-cysteine ligase catalytic subunit): involved in, IEA

Further genes annotated to more specific terms (8):
- ABAT (4-aminobutyrate aminotransferase)
- ALDH1A1 (aldehyde dehydrogenase 1 family member A1)
- ALDH5A1 (aldehyde dehydrogenase 5 family member A1)
- FOLH1 (folate hydrolase 1)
- GAD2 (glutamate decarboxylase 2)
- GLS2 (glutaminase 2)
- GLUD2 (glutamate dehydrogenase 2)
- RIMKLB (ribosomal modification protein rimK like family member B)
